Muscle Diseases [unspecific]
Homo sapiens, miEAA, HMDD precursor

microRNAs (13):
hsa-mir-431, hsa-mir-133b, hsa-mir-214, hsa-mir-144, hsa-mir-499a, hsa-mir-494, hsa-mir-18a, hsa-mir-15a, hsa-mir-608, hsa-mir-122, hsa-mir-206, hsa-mir-20a, hsa-mir-451a
